Organism: Mus musculus
Source: CellMarker 2.0
Tissue: Lung
Condition: Lung Adenocarcinoma

Marker genes (12):
- Aif1 (allograft inflammatory factor 1): experiment (PMID 31744829)
- Ass1 (argininosuccinate synthetase 1): experiment (PMID 31744829)
- Cd80 (CD80 antigen): experiment (PMID 31744829)
- Cd86 (CD86 antigen): experiment (PMID 31744829)
- Cxcl9 (C-X-C motif chemokine ligand 9): experiment (PMID 31744829)
- H2-Eb1 (histocompatibility 2, class II antigen E beta): experiment (PMID 31744829)
- H2-Aa (histocompatibility 2, class II antigen A, alpha): experiment (PMID 31744829)
- H2-DMb1 (histocompatibility 2, class II, locus Mb1): experiment (PMID 31744829)
- H2-Ab1 (histocompatibility 2, class II antigen A, beta 1): experiment (PMID 31744829)
- IA/IE: experiment (PMID 31744829)
- Tmem176a (transmembrane protein 176A): experiment (PMID 31744829)
- Tmem176b (transmembrane protein 176B): experiment (PMID 31744829)

Cell type: M1 macrophage, Lung, Lung Adenocarcinoma
Cell Ontology: CL:0000863
Papers: In Vivo Epigenetic CRISPR Screen Identifies Asf1a as an Immunotherapeutic Target in Kras-Mutant Lung Adenocarcinoma. Cancer discovery 2019 (PMID 31744829)
